Disease: Embryonal Rhabdomyosarcoma 1
Species: Rattus norvegicus
Database: Rat Genome Database disease ontology annotations
Identifier: DOID:9007643
Synonyms: Rhabdomyosarcoma 1; Rhabdomyosarcoma Chromosomal Region; RMS1; RMSCR; RMSE1
Parent terms: is a embryonal rhabdomyosarcoma
Evidence codes: ISO sequence orthology

Genes annotated directly (1):
- Slc22a18 (solute carrier family 22, member 18): ISO from CTD; ISO from OMIM
